# atrial heart septal defect

Organism: Mus musculus
Source: Rat Genome Database disease ontology annotations
Evidence codes: IMP mutant phenotype; ISO sequence orthology

A heart septal defect located in in the septum that separates the two atria of the heart.

Genes annotated directly (142):
- Col1a2 (collagen, type I, alpha 2): ISO from ClinVar PMID:16705691
- Evc (EvC ciliary complex subunit 1): ISO from ClinVar PMID:17576681
- Ddx3x (DEAD box helicase 3, X-linked): ISO from ClinVar PMID:25741868
- Smarca4 (SWI/SNF related, matrix associated, actin dependent regulator of chromatin, subfamily a, member 4): ISO from ClinVar PMID:25741868
- Cyp11b2 (cytochrome P450, family 11, subfamily b, polypeptide 2): ISO from ClinVar PMID:25741868
- Ep300 (E1A binding protein p300): ISO from ClinVar PMID:25741868
- Nkx2-5 (NK2 homeobox 5): ISO from ClinVar PMID:10587520; ISO PMID:21188375; ISO PMID:25742962
- Invs (inversin): ISO from ClinVar PMID:12872123
- Usp9x (ubiquitin specific peptidase 9, X chromosome): ISO from ClinVar PMID:25741868
- Kynu (kynureninase): ISO from ClinVar PMID:25741868
- Afg3l2 (AFG3-like AAA ATPase 2): ISO from ClinVar PMID:25741868
- Fat4 (FAT atypical cadherin 4): ISO from ClinVar PMID:25741868
- Bmp4 (bone morphogenetic protein 4): susceptibility, ISO PMID:25022354
- Nog (noggin): ISO from ClinVar PMID:25741868
- Huwe1 (HECT, UBA and WWE domain containing 1): ISO from ClinVar PMID:25741868
- Kras (Kras proto-oncogene, GTPase): ISO from ClinVar PMID:16474405
- Lama5 (laminin, alpha 5): ISO from ClinVar PMID:25741868
- Rmnd1 (required for meiotic nuclear division 1 homolog): ISO from ClinVar PMID:23022099
- Lrrc8a (leucine rich repeat containing 8A VRAC subunit A): ISO from ClinVar PMID:25741868
- Gatad2b (GATA zinc finger domain containing 2B): ISO from ClinVar PMID:11756549
- Abcc8 (ATP-binding cassette, sub-family C member 8): ISO from ClinVar PMID:25741868
- Nuf2 (NUF2, NDC80 kinetochore complex component): ISO from ClinVar PMID:25741868
- Obsl1 (obscurin-like 1): ISO from ClinVar PMID:25741868
- Kdm5c (lysine demethylase 5C): ISO from ClinVar PMID:15586325
- Kmt2d (lysine (K)-specific methyltransferase 2D): ISO from ClinVar PMID:25741868
- Tsc1 (TSC complex subunit 1): ISO from ClinVar PMID:22161988
- Notch1 (notch 1): ISO from ClinVar PMID:16025100
- Magel2 (MAGE family member L2): ISO from ClinVar PMID:25741868
- Med13l (mediator complex subunit 13-like): ISO from ClinVar PMID:25741868
- Myh11 (myosin, heavy polypeptide 11, smooth muscle): ISO from ClinVar PMID:25741868
- Acadvl (acyl-Coenzyme A dehydrogenase, very long chain): ISO from ClinVar PMID:17999356
- Pigt (phosphatidylinositol glycan anchor biosynthesis, class T): ISO from ClinVar PMID:24906948
- Nprl3 (nitrogen permease regulator-like 3): ISO from ClinVar PMID:28492532
- Ctnnb1 (catenin beta 1): ISO from ClinVar PMID:25741868
- Commd8 (COMM domain containing 8): ISO from ClinVar PMID:25741868
- Myo15a (myosin XVA): ISO from ClinVar PMID:21917145
- Megf10 (multiple EGF-like-domains 10): ISO from ClinVar PMID:25741868
- Ercc6l2 (excision repair cross-complementing rodent repair deficiency, complementation group 6 like 2): ISO from ClinVar PMID:24507776
- Cul3 (cullin 3): ISO from ClinVar PMID:28492532
- Cep120 (centrosomal protein 120): ISO from ClinVar PMID:25251415
- Zfpm2 (zinc finger protein, multitype 2): IMP PMID:25196150
- Ercc2 (excision repair cross-complementing rodent repair deficiency, complementation group 2): ISO from ClinVar PMID:25741868
- Msh6 (mutS homolog 6): ISO from ClinVar PMID:15483016
- Wwox (WW domain-containing oxidoreductase): ISO from ClinVar PMID:25741868
- Rere (arginine glutamic acid dipeptide (RE) repeats): ISO from ClinVar PMID:25741868
- Atrx (ATRX, chromatin remodeler): ISO from ClinVar PMID:10995512
- Cyfip1 (cytoplasmic FMR1 interacting protein 1): ISO from ClinVar PMID:25741868
- Crebbp (CREB binding protein): ISO from ClinVar PMID:20684013
- Adnp (activity-dependent neuroprotective protein): ISO from ClinVar PMID:25741868
- Myh6 (myosin, heavy polypeptide 6, cardiac muscle, alpha): ISO from CTD PMID:15735645; ISO PMID:15735645; ISO from ClinVar PMID:25741868
- Map2k2 (mitogen-activated protein kinase kinase 2): ISO from ClinVar PMID:17366577
- Mn1 (Mn1 proto-oncogene, transcriptional regulator): ISO from ClinVar PMID:25741868
- Ptpn11 (protein tyrosine phosphatase, non-receptor type 11): ISO from ClinVar PMID:11992261
- Naa15 (N(alpha)-acetyltransferase 15, NatA auxiliary subunit): ISO from ClinVar PMID:25741868
- Kansl1 (KAT8 regulatory NSL complex subunit 1): ISO from ClinVar PMID:24056718
- Phf6 (PHD finger protein 6): ISO from ClinVar PMID:12415272
- Dhcr7 (7-dehydrocholesterol reductase): ISO from ClinVar PMID:10814720
- Alx4 (aristaless-like homeobox 4): ISO from ClinVar PMID:19692347
- Kat6a (K(lysine) acetyltransferase 6A): ISO from ClinVar PMID:17374998
- Spop (speckle-type BTB/POZ protein): ISO from ClinVar PMID:25741868
- Pias3 (protein inhibitor of activated STAT 3): ISO from ClinVar PMID:25741868
- Coq8a (coenzyme Q8A): ISO from ClinVar PMID:25741868
- Fgfr3 (fibroblast growth factor receptor 3): ISO from ClinVar PMID:10053006
- Trip12 (thyroid hormone receptor interactor 12): ISO from ClinVar PMID:25741868
- Cc2d2a (coiled-coil and C2 domain containing 2A): ISO from ClinVar PMID:16199547
- Haao (3-hydroxyanthranilate 3,4-dioxygenase): ISO from ClinVar PMID:25741868
- Zbtb10 (zinc finger and BTB domain containing 10): ISO from ClinVar PMID:25741868
- Myt1l (myelin transcription factor 1-like): ISO from ClinVar PMID:25741868
- Mink1 (misshapen-like kinase 1 (zebrafish)): ISO from ClinVar PMID:25741868
- Isl1 (ISL1 transcription factor, LIM/homeodomain): susceptibility, ISO PMID:24634231
- Xylt2 (xylosyltransferase II): ISO from ClinVar PMID:26027496
- Unc80 (unc-80, NALCN activator): ISO from ClinVar PMID:16199547
- Tbx2 (T-box 2): ISO from ClinVar PMID:25741868; ISO PMID:30525309
- Opa1 (OPA1, mitochondrial dynamin like GTPase): ISO from ClinVar PMID:25741868
- Tsc2 (TSC complex subunit 2): ISO from ClinVar PMID:21572417
- Hesx1 (homeobox gene expressed in ES cells): ISO from ClinVar PMID:19093031
- Ube2i (ubiquitin-conjugating enzyme E2I): ISO from ClinVar PMID:25741868
- Asah1 (N-acylsphingosine amidohydrolase 1): ISO from ClinVar PMID:24355074
- Smc3 (structural maintenance of chromosomes 3): ISO from ClinVar PMID:25741868
- Ltbp4 (latent transforming growth factor beta binding protein 4): ISO from ClinVar PMID:25741868
- Deaf1 (DEAF1, transcription factor): ISO from ClinVar PMID:25741868
- Surf1 (surfeit gene 1): ISO from ClinVar PMID:28492532
- Tcf20 (transcription factor 20): ISO from ClinVar PMID:25741868
- Rit1 (Ras-like without CAAX 1): ISO from ClinVar PMID:23791108
- Pogz (pogo transposable element with ZNF domain): ISO from ClinVar PMID:21518873
- Zfp532 (zinc finger protein 532): ISO from ClinVar PMID:25741868
- Pqbp1 (polyglutamine binding protein 1): ISO from ClinVar; ISO from CTD PMID:16740914
- Cltc (clathrin heavy chain): ISO from ClinVar PMID:25741868
- Srrt (serrate RNA effector molecule homolog (Arabidopsis)): ISO from ClinVar PMID:25741868
- Rad51 (RAD51 recombinase): ISO from ClinVar PMID:25741868
- Scn4a (sodium channel, voltage-gated, type IV, alpha): ISO from ClinVar PMID:15596759
- Hbb-b1 (hemoglobin, beta adult major chain): ISO from ClinVar PMID:15181845
- Nsd1 (nuclear receptor-binding SET-domain protein 1): ISO from ClinVar PMID:15742365
- Tbx20 (T-box 20): susceptibility, ISO PMID:26675025
- Dmd (dystrophin, muscular dystrophy): ISO from ClinVar PMID:25741868
- Auts2 (autism susceptibility candidate 2): ISO from ClinVar PMID:25741868
- Fgfr2 (fibroblast growth factor receptor 2): ISO from ClinVar PMID:15523615
- Phip (pleckstrin homology domain interacting protein): ISO from ClinVar PMID:25741868
- Exosc9 (exosome component 9): ISO from ClinVar PMID:25741868
- Carm1 (coactivator-associated arginine methyltransferase 1): ISO from ClinVar PMID:25741868
- Tbr1 (T-box brain transcription factor 1): ISO from ClinVar PMID:25741868
- Ptdss1 (phosphatidylserine synthase 1): ISO from ClinVar PMID:25741868
- Gata4 (GATA binding protein 4): ISO from ClinVar PMID:15863664; ISO PMID:21373748; ISO PMID:27418595
- Trio (triple functional domain (PTPRF interacting)): ISO from ClinVar PMID:25741868
- Cited2 (Cbp/p300-interacting transactivator, with Glu/Asp-rich carboxy-terminal domain, 2): ISO from ClinVar PMID:25741868
- Setbp1 (SET binding protein 1): ISO from ClinVar PMID:25741868
- Acta2 (actin alpha 2, smooth muscle, aorta): ISO from ClinVar PMID:15138499
- Dnmt3a (DNA methyltransferase 3A): ISO from ClinVar PMID:25741868
- Cdk13 (cyclin dependent kinase 13): ISO from ClinVar PMID:25741868
- Braf (B-Raf proto-oncogene, serine/threonine kinase): ISO from ClinVar PMID:16439621
- Kcnh1 (potassium voltage-gated channel, subfamily H (eag-related), member 1): ISO from ClinVar PMID:25741868
- Ildr1 (immunoglobulin-like domain containing receptor 1): ISO from ClinVar PMID:24033266
- Hcfc1 (host cell factor C1): ISO from ClinVar PMID:28492532
- Mid1 (midline 1): ISO from ClinVar PMID:25741868
- Aldh18a1 (aldehyde dehydrogenase 18 family, member A1): ISO from ClinVar PMID:25741868
- Stim1 (stromal interaction molecule 1): ISO from ClinVar PMID:25741868
- Tgfbr2 (transforming growth factor, beta receptor II): ISO from ClinVar PMID:18781618
- Ehmt1 (euchromatic histone methyltransferase 1): ISO from ClinVar PMID:25741868
- Sh3bp2 (SH3-domain binding protein 2): ISO from ClinVar PMID:28492532
- Vars2 (valyl-tRNA synthetase 2, mitochondrial): ISO from ClinVar PMID:25741868
- Pex1 (peroxisomal biogenesis factor 1): ISO from ClinVar PMID:10447258
- Cyp11a1 (cytochrome P450, family 11, subfamily a, polypeptide 1): ISO from ClinVar PMID:15507506
- Smc1a (structural maintenance of chromosomes 1A): ISO from ClinVar PMID:17273969
- Cul9 (cullin 9): ISO from ClinVar PMID:25741868
- Actl6a (actin-like 6A): ISO from ClinVar PMID:25741868
- Uba2 (ubiquitin-like modifier activating enzyme 2): ISO from ClinVar PMID:25741868
- Kdm3b (KDM3B lysine (K)-specific demethylase 3B): ISO from ClinVar PMID:25741868
- Arid1a (AT-rich interaction domain 1A): ISO from ClinVar PMID:25741868
- Pms2 (PMS1 homolog2, mismatch repair system component): ISO from ClinVar PMID:21376568
- Puf60 (poly-U binding splicing factor 60): ISO from ClinVar PMID:18059478
- Cftr (CF transmembrane conductance regulator): ISO from ClinVar PMID:25741868
- Lama2 (laminin, alpha 2): ISO from ClinVar PMID:28492532
- Chd7 (chromodomain helicase DNA binding protein 7): ISO from ClinVar PMID:16400610
- Krt9 (keratin 9): ISO from ClinVar PMID:22262370
- Zfx (zinc finger protein X-linked): ISO from ClinVar PMID:25741868
- Notch2 (notch 2): ISO from ClinVar PMID:16773578
- Vps13b (vacuolar protein sorting 13B): ISO from ClinVar PMID:15141358
- Mylk (myosin, light polypeptide kinase): ISO from ClinVar PMID:21055718
- Ski (ski proto-oncogene): ISO from ClinVar PMID:23023332
- Sos1 (SOS Ras/Rac guanine nucleotide exchange factor 1): ISO from ClinVar PMID:17143282; ISO PMID:17143285
- Hdac8 (histone deacetylase 8): ISO from ClinVar PMID:25741868
- Sbds (SBDS ribosome maturation factor): ISO from ClinVar PMID:12496757

Genes annotated directly: ISO from ClinVar (27):
Cacna1a, Kif5b, Amotl1, Baz2b, Taf1c, Tbx5, Eif5a, Kdm6a, Zeb2, Dyrk1a, Nrxn2, Actg1, Arid1b, Slc35a2, Asxl1, Champ1, Senp7, Myrf, Kmt5b, Shoc2, Col2a1, Kdm5b, Atp6ap1, Kmt2a, Cic,
Pafah1b1, Hnmt

Further genes annotated to more specific terms (105):
- Aar2 (AAR2 splicing factor homolog)
- Abcc9 (ATP-binding cassette, sub-family C member 9)
- Acta1 (actin alpha 1, skeletal muscle)
- Actc1 (actin, alpha, cardiac muscle 1)
- Adamts3 (ADAM metallopeptidase with thrombospondin type 1 motif 3)
- Aff4 (AF4/FMR2 family, member 4)
- Ago1 (argonaute RISC catalytic subunit 1)
- Ago2 (argonaute RISC catalytic subunit 2)
- Ago4 (argonaute RISC catalytic subunit 4)
- Ahcy (S-adenosylhomocysteine hydrolase)
- Ap4m1 (adaptor-related protein complex AP-4, mu 1)
- Asxl3 (ASXL transcriptional regulator 3)
- Bicd2 (BICD cargo adaptor 2)
- Bmp2 (bone morphogenetic protein 2)
- Bmp5 (bone morphogenetic protein 5)
- Bmp7 (bone morphogenetic protein 7)
- Ccdc22 (coiled-coil domain containing 22)
- Ccn1 (cellular communication network factor 1)
- Ccnd2 (cyclin D2)
- Cdh23 (cadherin related 23 (otocadherin))
- Cenpf (centromere protein F)
- Cntn6 (contactin 6)
- Col1a1 (collagen, type I, alpha 1)
- Col3a1 (collagen, type III, alpha 1)
- Col4a2 (collagen, type IV, alpha 2)
- Creld1 (cysteine-rich with EGF-like domains 1)
- Cript (cysteine-rich PDZ-binding protein)
- Cul7 (cullin 7)
- Depdc5 (DEP domain containing 5)
- Dhx9 (DExH-box helicase 9)
- Dnah11 (dynein, axonemal, heavy chain 11)
- Dok7 (docking protein 7)
- Dot1l (DOT1 like histone lysine methyltransferase)
- Dpysl5 (dihydropyrimidinase-like 5)
- Eftud2 (elongation factor Tu GTP binding domain containing 2)
- Eln (elastin)
- Ephb4 (Eph receptor B4)
- Fbxl4 (F-box and leucine-rich repeat protein 4)
- Fgfr1 (fibroblast growth factor receptor 1)
- Flnc (filamin C, gamma)
- Foxf1 (forkhead box F1)
- Foxp1 (forkhead box P1)
- G6pc3 (glucose 6 phosphatase, catalytic, 3)
- Gata6 (GATA binding protein 6)
- Gja1 (gap junction protein, alpha 1)
- Glyr1 (glyoxylate reductase 1 homolog (Arabidopsis))
- Gnb1 (guanine nucleotide binding protein (G protein), beta 1)
- Gria4 (glutamate receptor, ionotropic, AMPA4 (alpha 4))
- Hadhb (hydroxyacyl-CoA dehydrogenase trifunctional multienzyme complex subunit beta)
- Ift172 (intraflagellar transport 172)
- Impdh2 (inosine monophosphate dehydrogenase 2)
- Kat6b (K(lysine) acetyltransferase 6B)
- Kdm5a (lysine demethylase 5A)
- Kif7 (kinesin family member 7)
- Klhl7 (kelch-like 7)
- Larp7 (La ribonucleoprotein 7, transcriptional regulator)
- Loxhd1 (lipoxygenase homology domains 1)
- Lrp2 (low density lipoprotein receptor-related protein 2)
- Lztr1 (leucine-zipper-like transcriptional regulator, 1)
- Mdfic (MyoD family inhibitor domain containing)
- Mipep (mitochondrial intermediate peptidase)
- Mks1 (MKS transition zone complex subunit 1)
- Mrtfb (myocardin related transcription factor B)
- Msto1 (misato 1, mitochondrial distribution and morphology regulator)
- mt-Tl1 (tRNA leucine 1, mitochondrial)
- Mtfmt (mitochondrial methionyl-tRNA formyltransferase)
- Naa30 (N(alpha)-acetyltransferase 30, NatC catalytic subunit)
- Nav2 (neuron navigator 2)
- Nr1d2 (nuclear receptor subfamily 1, group D, member 2)
- Ntf3 (neurotrophin 3)
- Pcgf2 (polycomb group ring finger 2)
- Pclo (piccolo (presynaptic cytomatrix protein))
- Pdha1 (pyruvate dehydrogenase E1 alpha 1)
- Piezo2 (piezo-type mechanosensitive ion channel component 2)
- Pigq (phosphatidylinositol glycan anchor biosynthesis, class Q)
- Pik3ca (phosphatidylinositol-4,5-bisphosphate 3-kinase catalytic subunit alpha)
- Raf1 (Raf1 proto-oncogene, serine/threonine kinase)
- Recql4 (RecQ protein-like 4)
- Rhox10 (reproductive homeobox 10)
- Rnaseh2b (ribonuclease H2, subunit B)
- Sall1 (spalt like transcription factor 1)
- Sall4 (spalt like transcription factor 4)
- Satb2 (special AT-rich sequence binding protein 2)
- Setd5 (SET domain containing 5)
- Shh (sonic hedgehog signaling molecule)
- Slc30a9 (solute carrier family 30 (zinc transporter), member 9)
- Smad4 (SMAD family member 4)
- Smarcal1 (SNF2 related chromatin remodeling ATPase like 1)
- Smarce1 (SWI/SNF related BAF chromatin remodeling complex subunit E1)
- Son (Son DNA binding protein)
- Sox5 (SRY (sex determining region Y)-box 5)
- Tbx19 (T-box 19)
- Tcof1 (treacle ribosome biogenesis factor 1)
- Tecpr1 (tectonin beta-propeller repeat containing 1)
- Tgfb2 (transforming growth factor, beta 2)
- Tll1 (tolloid-like)
- Tlr9 (toll-like receptor 9)
- Tmem208 (transmembrane protein 208)
- Tpm1 (tropomyosin 1, alpha)
- Tspear (thrombospondin type laminin G domain and EAR repeats)
- Tubb5 (tubulin, beta 5 class I)
- Txnl4a (thioredoxin-like 4A)
- Tyr (tyrosinase)
- Vps35l (VPS35 endosomal protein sorting factor like)
- Washc5 (WASH complex subunit 5)

Identifier: DOID:1882
Synonyms: atrial septal defect; atrial septal defects; atrioseptal defect; auricular septal defect; congenital atrial septal defect; interatrial septal defect
Parent terms: is a heart septal defect
Child terms with annotated genes: atrioventricular septal defect (29); rapadilino syndrome (1); Holt-Oram syndrome (3); Ritscher-Schinzel syndrome (5); central conducting lymphatic anomaly (2); atrial heart septal defect 1 (7); atrial heart septal defect 2 (1); atrial heart septal defect 3 (1); atrial heart septal defect 4 (1); atrial heart septal defect 5 (1); atrial heart septal defect 6 (1); atrial heart septal defect 7 (1); atrial heart septal defect 8 (2); atrial heart septal defect 9 (1); patent foramen ovale (99); Oculootofacial Dysplasia (1); Atrial Septal Defect, Secundum Type (1); Dursun Syndrome (1); Atrial Septal Defect with Atrioventricular Conduction Defects (1)
